Organism: Homo sapiens
Source: Harmonizome dataset GO Biological Process Annotations 2023
Set type: biological process
Association: gene-biological process associations from curated gene annotations
Measurement: association by literature curation

Genes (8):
KCNE1, KCNJ8, KCNQ1, KCND3, KCNJ5, KCNE2, KCNH2, KCNJ3

Set: ventricular cardiac muscle cell membrane repolarization
Link: http://amigo.geneontology.org/amigo/term/GO_0099625
